Cysticercosis
Homo sapiens, Enrichr library Rare Diseases GeneRIF Gene Lists

Set type: genes associated with a disease
Resource: https://www.ncbi.nlm.nih.gov/gene/about-generif

Genes (10):
GSTP1, ICAM1, MMP9, GSTT1, GSTM1, IL10, GSTM3, PDCD1LG2, TLR4, GFAP
